cell surface pattern recognition receptor signaling pathway (GO:0002752)
Rattus norvegicus, miEAA, GO Annotations indirect mature

microRNAs (2):
rno-miR-144-3p, rno-miR-344b-1-3p
